Organism: Homo sapiens
Source: Harmonizome dataset Pathway Commons Protein-Protein Interactions
Set type: interacting protein
Association: protein-protein associations from low-throughput or high-throughput protein-protein interaction data
Measurement: association by data aggregation

Genes (115):
HNF1A MAPK1 LPAR4 SPEN KIF13B UBC YY1 PML MED17 CDK19 TRIB3 UTP6 DDX6 HDAC1 IRF4 KMT2B RECQL ENO1 JUND HDAC9 EIF4ENIF1 SPTLC2 JUN JUNB ZBTB6
ARNT2 EBF1 CDK8 PCDH9 HELZ2 HSF4 PPARD MAPK3 EPHB6 CUL1 RAF1 ZBTB7A RPS27A MBD3 ARHGAP35 SENP7 LPAR2 WDR35 HDAC5 IDI2 MED23 PIN1 ATF7 SPI1 PPARGC1A
CUL3 NACC1 HSP90AA1 EIF2AK3 SIN3A BCL11A HNF4A E2F3 HDAC4 CREBBP BACH2 RBX1 CACNA1A ZNF443 SP1 NCOR2 MAPK8IP3 MTA3 FBXO11 WNT16 PATZ1 PIAS2 PLPP3 PRKD3 CTBP1
PRR11 OSBPL1A EP300 ELF1 TNFRSF8 HDAC2 PIKFYVE KDM2A ARID1A TBL1XR1 ZBTB16 BCOR LSM1 WNK4 DNAH9 OLA1 NKRF HDAC7 CSMD1 PARP12 SMO HBEGF NCOR1 DROSHA TRAF3IP3
SKP1 BCL6B CHD3 ZBTB17 SMARCA4 RUNX1T1 FOXM1 EHMT1 POU2F3 SAE1 ERCC5 PANX3 MED6 ZMYND8 MTMR6

Gene set: BCL6
B-cell CLL/lymphoma 6. The protein encoded by this gene is a zinc finger transcription factor and contains an N-terminal POZ domain. This protein acts as a sequence-specific repressor of transcription, and has been shown to modulate the transcription of START-dependent IL-4 responses of B cells. This protein can interact with a variety of POZ-containing proteins that function as transcription corepressors. This gene is found to be frequently translocated and hypermutated in diffuse large-cell lymphoma (DLCL), and may be involved in the pathogenesis of DLCL. Alternatively spliced transcript variants encoding different protein isoforms have been found for this gene. [provided by RefSeq, Sep 2008] (NCBI Entrez Gene Database, 604)
Link: http://www.ncbi.nlm.nih.gov/gene/604
